# GTEx Lung 20-29 vs 30-39

Organism: Homo sapiens
Source: Enrichr library GTEx Aging Signatures 2021
Set type: genes differentially expressed between older and younger samples
Resource: https://gtexportal.org/

Up-regulated or higher (250):
ACMSD, ADH7, AKAP14, AKR1B10, ALG1L1P, ALOX15, ANKRD62, ANXA8, APCS, ARSFP1, ASIC2, ATP12A, AXDND1, B3GAT1-DT, B3GNT6, BARX2, BBOX1, BCORP1, BNC1, BPIFB1, BPIFB2, BTG4, C11orf87, C1orf141, C1QTNF8,
CALB2, CCDC190, CCNO, CD300LG, CDH17, CELA3A, CELA3B, CFAP299, CFAP61, CFAP97D2, CHP2, CHST9, CLEC4OP, CLPS, CNGA3, CNTFR-AS1, COL2A1, COMP, CPA1, CPA2, CPEB2-DT, CRLF1, CTRB2, CYP24A1, CYP2F1,
CYP3A7, CYP4F11, CYP4F29P, CYP7A1, DDX3Y, DEFA3, DEFA4, DGKB, DPP10, DPP10-AS1, DUXA, EIF1AY, EPCIP, EPHA5, EPPIN, ERN2, FABP1, FAM138B, FGF12, FILNC1, FOXD3, FOXD3-AS1, FOXI2, FRMPD4, GABRA2,
GADL1, GBP7, GC, GLYATL2, GP2, GPR15, GPR52, GRM7, GSTA2, GUCY1B2, GXYLT1P5, GYG2P1, HCG14, HMGB3P10, HNF4G, HS3ST4, HS3ST6, HTR3C, IFNE, IL12A-AS1, JAKMIP2-AS1, KCNA4, KCNA5, KCNH5, KCNJ3,
KCNK16, KCNK2, KDM5D, KIAA0087, KIAA2012, KLK12, KRT39, KRT5, LGALS9C, LHFPL3, LHX9, LINC00278, LINC00525, LINC00707, LINC01070, LINC01108, LINC01114, LINC01267, LINC01291, LINC01479, LINC01915, LINC02532, LINC02864, LIPF, LOC100996385,
LOC101927136, LOC101927418, LOC101927825, LOC101928940, LOC101929452, LOC105374042, LOC105378318, LOC574538, LRIT1, LRRC26, LRRC3-DT, MAB21L2, MAP3K2-DT, MARCOL, MAS1LP1, MEOX1, MIMT1, MIR205HG, MPPED2, MSMB, MTATP6P26, MTND5P25, MUC16, MUC5AC, MUC5B,
MUC7, MYLK2, MYO3B, NELL1, NLGN4Y, NPAP1, NPIPA8, NTRK2, NUTM2E, NWD1, OR2A1, OR2H2, OR2W3, OR6K3, P2RX2, PAWRP2, PCDH10-DT, PCDH11Y, PCSK2, PIP, PLEKHS1, PNLIP, PNLIPRP2, PPIAP84, PRKY,
PROM1, PRR15, PRRG3, PRSS1, PSCA, PTCHD1, PTCHD4, PWRN1, REG3A, RERGL, REXO6P, RPL23AP26, RPL31P57, RPRM, RPS3AP19, RPS4Y1, SCGB1D2, SCGB2A1, SEC14L3, SERPINB11, SERPINB13, SERPINB3, SERPINB5, SIAH3, SLC14A1,
SLC2A1-DT, SLC35F1, SLC5A12, SLC5A7, SLITRK5, SMIM31, SMIM9, SMLR1, SORCS3, SOX14, SOX2, SOX21, SOX21-AS1, SPATA21, SPATA4, SPRR2D, SSUH2, SULT2A1, SUSD5, TAFA4, TBL1Y, TCEAL6, TEX26, TMEFF2, TMEM130,
TMEM14EP, TMEM190, TMSB4Y, TNN, TSPAN19, TTR, TTTY10, TTTY14, TXLNGY, U2AF1, UCN3, UGT1A1, UGT1A6, UGT2A1, UNC5D, UPK1B, USH1C, USP9Y, UTY, VN1R85P, VWC2, WASIR2, WDR49, WNK2, ZFY

Down-regulated or lower (250):
ABCA3, ADCY8, ANKRD22, ANKRD33, AOX2P, ARGLU1-DT, ARHGEF38-IT1, ASPG, ATCAY, ATP6V0A4, BIRC5, BRINP1, BSG-AS1, C2orf80, CAPNS2, CBLC, CCDC177, CCDC196, CCL22, CCL24, CCL7, CD163, CDC20, CDC25C, CEP55,
CHI3L1, CHRM3-AS1, CIMAP1A, CLEC4C, CLEC4M, CLEC6A, COXFA4L3, CPA4, CSF3, CSNK1A1L, CST2, CT45A1, CT45A10, CTAG2, CXCL5, CYP2C18, DAZL, DEPDC1, DLGAP1-AS5, DLGAP5, DMBT1, DMBX1, DNAJB5-DT, DPRXP6, DRC11L,
DRGX, EEF1A1P35, EEF1B2P2, EMX1, ESCO2, EVPLL, F11, FCRL4, FFAR1, FGL1, FLJ40194, FLJ42393, FOXB1, FUT5, GABBR2, GABRA1, GABRA6, GDF2, GDF3, GFAP, GMCL2, GMPSP1, GOLGA6L7, GTF2A1L, H2AC13,
H4C1, HAMP, HHIP, HHLA1, HLA-DQA2, HLA-DQB2, HMGCS2, HMMR, HNRNPA3P3, HNRNPA3P7, HSPA8P7, HTR3A, IGDCC3, IGF2BP1, IL17A, IL21-AS1, IL4I1, IRX6, ITGAD, KCNJ9, KCNQ2, KCNV1, KIF14, KIF20A, KIF25-AS1,
KRT18P55, KRT34, KRT8P31, KRT8P9, LBP, LEP, LINC00460, LINC00710, LINC01093, LINC01122, LINC01224, LINC01271, LINC01531, LINC01630, LINC01917, LIPG, LMF1-AS1, LOC100128317, LOC100129844, LOC100288073, LOC100422300, LOC101927410, LOC101927972, LOC101928517, LOC101929237,
LOC102724908, LOC105369507, LOC105374438, LOC107987014, LOC339685, LOC645433, LRRC15, LRRC52, MAG, MEIOSIN, MMP10, MOG, MORF4L1P4, MRPS6P1, MRRFP1, MS4A6E, MSLN, MSLNL, MYH6, NAT2, NEK2, NIPAL4, NR2E1, NUF2, OLAH,
OLIG2, OR2B11, OR51R1P, OR52K2, OR52N3P, OR52N5, OR52V1P, OR6C2, OR7E91P, ORM1, ORM2, PDYN-AS1, PGC, PLAC1, PPP1R14B-AS1, PPP1R1B, PRKCE-AS1, PSMB3P1, RAD17P1, RDM1, RDM1P2, RHOXF1, RIPPLY3, RN7SL67P, RN7SL738P,
RN7SL752P, RNU2-7P, ROR1-AS1, RPL10P1, RPL10P8, RPL12P8, RPL17P16, RPL17P43, RPL21P1, RPL21P120, RPL21P129, RPL21P29, RPL23AP10, RPL26P35, RPL26P36, RPL27P1, RPL34P16, RPL3P6, RPL5P18, RPL5P6, RPL7P19, RPLP0P5, RPLP1P3, RPS10P22, RPS17P5,
RPS2P13, RPS3AP11, RPS3AP25, RPS4XP3, RPSAP49, RPSAP54, RUMY3, SAPCD2, SDR16C5, SF3A3P1, SIGLEC12, SIK1, SIMALR, SLAMF9, SLC12A9-AS1, SLC38A8, SLC46A2, SLC6A14, SLC6A3, SMIM45, SNRPF-DT, SOHLH2, SOST, SP7, SPATC1,
SPINK6, SPINK7, SPP1, STON1-GTF2A1L, SYTL5, TAS2R60, TATDN1P1, TCAM1P, TENM2-AS1, TERLR1, TM4SF4, TMEM213, TMEM235, TMT1B, TUBB8B, UBE2L5, WFDC3, WIF1, XAGE3, XIST, XKR7, ZFP42, ZIC2, ZIC4, ZNF492
